# decreased glutamine import

Organism: Schizosaccharomyces pombe
Source: PomBase single-locus phenotype annotations

A cellular process phenotype observed in the vegetative growth phase of the life cycle in which the import of glutamine into the cell occurs to a lower extent than normal.

Genes whose perturbation gives this phenotype (1):
- pho1 (extracellular acid phosphatase Pho1): pho1-118 (unknown, Enzyme assay data) PMID:3447747

Identifier: FYPO:0001062
Synonyms: decreased glutamine import across plasma membrane; decreased glutamine import during vegetative growth; decreased glutamine import into cell; decreased glutamine uptake; reduced glutamine import
Parent terms: is a abnormal glutamine import; is a decreased amino acid import during vegetative growth
